Organism: Homo sapiens
Source: Enrichr library Rummagene kinases
Set type: gene sets mined from supplementary tables of open-access papers
Resource: https://rummagene.com/

Genes (43):
ABCA4, CDH9, CDKL1, CDO1, CNN1, DHX32, DYM, E2F6, EDNRB, EOMES, HEXIM1, KLF5, LSM10, LZTFL1, MC5R, MOAP1, NKAIN1, NNAT, NPR2, NRP1, ODF2, PADI3, PCDH12, PGC, PRSS1,
PRSS2, PRSS3, PRSS3P2, RPS12, SIM1, STAP1, STARD4, TECR, THAP11, TJP3, TPBG, TRPC5, VIM, ZNF107, ZNF208, ZNF729, ZNF91, ZNF99

Set: PMC3470785-NIHMS377161-supplement-3.pdf-312-AURKB AURKB
Study: PMC3470785
